Organism: Pseudomonas aeruginosa PAO1
Source: Gene Ontology annotations
Aspect: molecular function
Evidence codes: EXP inferred from experiment; IBA biological aspect of ancestor; IEA electronic annotation

Genes annotated directly (3):
- cat: enables, IBA
- PA3853 (transferase): enables, IBA
- wbpD (UDP-2-acetamido-3-amino-2,3-dideoxy-D-glucuronate N-acetyltransferase): enables, EXP PMID:19282284; IBA

Genes annotated directly: enables, IEA (33):
- PA3945 (hypothetical protein)
- PA3368
- PA1428 (hypothetical protein)
- rimI (peptide n-acetyltransferase RimI)
- PA1377 (hypothetical protein)
- PA4166
- PA0249
- PA4794 (hypothetical protein)
- PA4534 (hypothetical protein)
- PA5433 (hypothetical protein)
- PA5144 (hypothetical protein)
- PA3270 (hypothetical protein)
- PA3127 (hypothetical protein)
- PA1885 (hypothetical protein)
- PA3248 (hypothetical protein)
- PA0115 (hypothetical protein)
- PA1472 (hypothetical protein)
- PA1943 (hypothetical protein)
- PA2455 (hypothetical protein)
- PA4026
- PA4863 (hypothetical protein)
- PA4827 (arylamine N-acetyltransferase)
- PA0711 (hypothetical protein)
- pta
- PA1749 (hypothetical protein)
- PA0483
- PA5432
- PA2544 (hypothetical protein)
- PA1062 (hypothetical protein)
- PA2631
- PA4114
- PA3460
- PA0478 (N-acetyltransferase)

Further genes annotated to more specific terms (15):
- PA1736
- pauA (pimeloyl-CoA synthetase)
- rimJ
- leuA (2-isopropylmalate synthase)
- cysE (O-acetylserine synthase)
- PA2105
- PA3589
- metXS
- atoB
- PA3925 (acyl-CoA thiolase)
- glmU
- PA3454 (acyl-CoA thiolase)
- PA4978 (hypothetical protein)
- aceF
- PA2553 (acyl-CoA thiolase)

GO term: acetyltransferase activity
Catalysis of the transfer of an acetyl group to an acceptor molecule.
Identifier: GO:0016407
Synonyms: acetylase activity
Parent terms: is a acyltransferase activity, transferring groups other than amino-acyl groups
Child terms with annotated genes: N-acetyltransferase activity (22); phosphate acetyltransferase activity (1); O-acetyltransferase activity (5); S-acetyltransferase activity (1); C-acetyltransferase activity (7)
